# regulation of macrophage chemotaxis

Organism: Homo sapiens
Source: Harmonizome dataset GO Biological Process Annotations 2025
Set type: biological process
Association: gene-biological process associations from curated gene annotations
Measurement: association by literature curation

Any process that modulates the rate, frequency or extent of macrophage chemotaxis. Macrophage chemotaxis is the movement of a macrophage in response to an external stimulus. (Gene Ontology, GO_0010758)

Genes (22):
- AKIRIN1 (akirin 1)
- C5 (complement C5)
- CCL2 (C-C motif chemokine ligand 2)
- CCL5 (C-C motif chemokine ligand 5)
- CMKLR1 (chemerin chemokine-like receptor 1)
- CSF1 (colony stimulating factor 1)
- CSF1R (colony stimulating factor 1 receptor)
- CXCL17 (C-X-C motif chemokine ligand 17)
- DDTL (D-dopachrome tautomerase like)
- IL34 (interleukin 34)
- MAPK1 (mitogen-activated protein kinase 1)
- MAPK3 (mitogen-activated protein kinase 3)
- MDK (midkine)
- MSTN (myostatin)
- MTUS1 (microtubule associated scaffold protein 1)
- PTK2 (protein tyrosine kinase 2)
- PTK2B (protein tyrosine kinase 2 beta)
- RARRES2 (retinoic acid receptor responder 2)
- S100A9 (S100 calcium binding protein A9)
- SLAMF8 (SLAM family member 8)
- STAP1 (signal transducing adaptor family member 1)
- THBS1 (thrombospondin 1)

Link: http://amigo.geneontology.org/amigo/term/GO:0010758
